abnormal spleen physiology
Mus musculus (genes given as human orthologs), Harmonizome dataset MPO Gene-Phenotype Associations

any functional anomaly of the organ that filters blood and stores red corpuscles and platelets (Mammalian Phenotype Ontology, MP_0008737)

Link: http://www.informatics.jax.org/searches/Phat.cgi?id=MP:0008737
Set type: phenotype
Association: gene-phenotype associations from phenotyping studies of knockout mice
Measurement: association by various assays depending on phenotype

Genes (65):
CASP9, ESR1, CD99, PRKCQ, STEAP3, CXCL10, USP4, CCR2, BCL2, COMMD3-BMI1, CTC1, TNFRSF9, NCOA3, KLF13, IFNG, TLR7, VDR, ABL1, ETS1, FOXN1, CD28, CSF1, SETD7, CD247, RNF128,
FLG, CRLF2, NFE2L2, NFKB2, PRDM1, BRAF, NTAN1, IL4, IBTK, IFNGR1, TICAM1, AKAP13, TNFSF14, AIRE, TLR2, TYK2, CDKN2A, TIMD4, SLC40A1, CCR4, OPRM1, SIRT6, POMC, EEF1E1, CBX2,
IL13, TP53, PTPN6, MTOR, CX3CR1, CHI3L1, WT1, CCNE1, APEX2, LIG1, TLX1, HLA-DQA1, SIGIRR, POLB, ITFG2
